# Progressive peripheral neuropathy

Organism: Homo sapiens
Source: Human Phenotype Ontology gene annotations

Genes with this phenotype in their diseases (5):
- ABCA1 (ATP binding cassette subfamily A member 1): Tangier disease (ORPHA:31150, frequent)
- ARSA (arylsulfatase A): Metachromatic leukodystrophy, adult form (ORPHA:309271, occasional); Metachromatic leukodystrophy, juvenile form (ORPHA:309263, occasional); Metachromatic leukodystrophy, late infantile form (ORPHA:309256, frequent); 1 more
- COA8 (cytochrome c oxidase assembly factor 8): Non-progressive predominantly posterior cavitating leukoencephalopathy with peripheral neuropathy (ORPHA:436271, very frequent)
- LYST (lysosomal trafficking regulator): Chediak-Higashi syndrome (OMIM:214500)
- PSAP (prosaposin): Metachromatic leukodystrophy, adult form (ORPHA:309271, occasional); Metachromatic leukodystrophy, juvenile form (ORPHA:309263, occasional); Metachromatic leukodystrophy, late infantile form (ORPHA:309256, frequent)

Identifier: HP:0007133
Synonyms: Progressive polyneuropathy
Parent terms: is a Peripheral neuropathy
